SCO1
Homo sapiens, miEAA, miRTarBase mature

microRNAs (105):
- hsa-miR-1229-3p
- hsa-miR-1273h-5p
- hsa-miR-1281
- hsa-miR-1291
- hsa-miR-1304-3p
- hsa-miR-1307-3p
- hsa-miR-1321
- hsa-miR-143-5p
- hsa-miR-149-3p
- hsa-miR-150-5p
- hsa-miR-186-3p
- hsa-miR-193b-3p
- hsa-miR-203a-3p
- hsa-miR-2117
- hsa-miR-25-5p
- hsa-miR-30b-3p
- hsa-miR-3117-5p
- hsa-miR-3176
- hsa-miR-3190-5p
- hsa-miR-3192-5p
- hsa-miR-34b-3p
- hsa-miR-3614-5p
- hsa-miR-3622a-3p
- hsa-miR-3622b-3p
- hsa-miR-3689a-3p
- hsa-miR-3689b-3p
- hsa-miR-3689c
- hsa-miR-3689d
- hsa-miR-377-5p
- hsa-miR-384
- hsa-miR-3914
- hsa-miR-3922-3p
- hsa-miR-3926
- hsa-miR-4270
- hsa-miR-4273
- hsa-miR-4284
- hsa-miR-4441
- hsa-miR-4485-5p
- hsa-miR-450b-3p
- hsa-miR-455-3p
- hsa-miR-4633-5p
- hsa-miR-4638-5p
- hsa-miR-4693-3p
- hsa-miR-4695-3p
- hsa-miR-4704-5p
- hsa-miR-4728-5p
- hsa-miR-4739
- hsa-miR-4756-5p
- hsa-miR-4757-5p
- hsa-miR-4772-3p
- hsa-miR-495-3p
- hsa-miR-498-5p
- hsa-miR-5003-5p
- hsa-miR-5087
- hsa-miR-5089-5p
- hsa-miR-514a-3p
- hsa-miR-514b-3p
- hsa-miR-544b
- hsa-miR-548s
- hsa-miR-561-3p
- hsa-miR-5680
- hsa-miR-5688
- hsa-miR-5693
- hsa-miR-5698
- hsa-miR-589-3p
- hsa-miR-6086
- hsa-miR-6134
- hsa-miR-6499-3p
- hsa-miR-6500-3p
- hsa-miR-6508-5p
- hsa-miR-6516-5p
- hsa-miR-655-5p
- hsa-miR-658
- hsa-miR-6728-5p
- hsa-miR-6729-3p
- hsa-miR-6741-3p
- hsa-miR-6744-3p
- hsa-miR-6753-5p
- hsa-miR-6754-5p
- hsa-miR-6765-3p
- hsa-miR-6775-3p
- hsa-miR-6778-3p
- hsa-miR-6779-5p
- hsa-miR-6780a-5p
- hsa-miR-6785-5p
- hsa-miR-6799-5p
- hsa-miR-6807-5p
- hsa-miR-6808-5p
- hsa-miR-6817-3p
- hsa-miR-6851-5p
- hsa-miR-6878-3p
- hsa-miR-6880-5p
- hsa-miR-6883-5p
- hsa-miR-6890-3p
- hsa-miR-7106-5p
- hsa-miR-7110-3p
- hsa-miR-7113-5p
- hsa-miR-7156-5p
- hsa-miR-7162-3p
- hsa-miR-769-3p
- hsa-miR-7847-3p
- hsa-miR-8067
- hsa-miR-8068
- hsa-miR-873-5p
- hsa-miR-942-3p
